coproporphyrinogen oxidase activity
Candidozyma auris, Gene Ontology annotations

Catalysis of the reaction: coproporphyrinogen III + 2 H+ + O2 = 2 CO2 + 2 H2O + protoporphyrinogen IX.

Identifier: GO:0004109
Synonyms: coprogen oxidase activity; coproporphyrinogen-III oxidase activity; coproporphyrinogenase activity
Parent terms: is a oxidoreductase activity, acting on the CH-CH group of donors, oxygen as acceptor
Aspect: molecular function
Evidence codes: IEA electronic annotation

Genes annotated directly (1):
- CJI97_001445: enables, IEA
